huMAP
Organism: Homo sapiens
Source: Enrichr
Each entry lists proteins that physically interact with the named protein or belong to its complex.

## INO80B
Genes: YY1, INO80C, TFPT, INO80E, ACTR5, NFRKB, UCHL5

## PSIP1
Genes: SF3A3, PRPF19, PRPF40A, SF3A1, SF3B2, SRSF11

## PPM1G
Genes: PRPF8, WTAP, SNRPD2, SRRT, SNRPD1, WBP11, EFTUD2

## PPP1R18
Genes: PPP1CC, CFL2, FBXO46, PPP1CA, PPP1CB

## TXNDC16
Genes: COL18A1, POGLUT1, GALNS, ARSK, POFUT4, CERCAM, SIAE

## WDR33
Genes: CPSF2, FIP1L1, CPSF1, CPSF4, CPSF3, SYMPK

## IPO8
Genes: BTAF1, REPIN1, ZFP1, IPO11, ZNF696

## IARS
Genes: AIMP2, DARS1, AIMP1, KARS1, QARS, MARS1, RARS1, EEF1E1

## PSMB8
Genes: PSMB7, PSMA7, PSMB6, PSMD14, PSMB1, PSMD2

## PPWD1
Genes: HNRNPA2B1, HNRNPA1L2, EIF4H, HNRNPA3, HNRNPR

## ANKRD52
Genes: PPP6C, DCLRE1C, ANKRD28, PPP6R1, PPP6R2

## SKP1
Genes: FBXW5, FBXO30, SPRYD3, MYCBP2, FBXL8

## TUBB2A
Genes: TUBB, ARL2, EML1, EML2, TUBA4A

## COG4
Genes: ZW10, COG8, COG7, COG6, XPO7, COG3, COG1

## ETFA
Genes: QDPR, ETFRF1, MPST, C8orf82, BPNT1, LDHAL6A, SOD2

## VPS16
Genes: VPS41, TGFBRAP1, VPS33A, VPS11, VPS18

## NUP37
Genes: GLE1, NUP107, TMEM214, SUMO1, NUP43, NUP153, NUP133, NUP160

## SUMO2
Genes: NXF1, UBE2I, TMEM214, SUMO1, RCC1, AAAS

## NUP153
Genes: GLE1, TMEM214, SUMO1, KIFC1, NUP35, NUP210, RANGAP1

## NUP107
Genes: GLE1, TMEM214, SUMO1, NUP43, NUP35, NUP153, NUP210, NUP133

## EMC7
Genes: EMC1, EMC2, EMC3, EMC10, EMC8

## EMC4
Genes: MMGT1, EMC1, EMC2, EMC3, EMC10, EMC6, EMC7, EMC8

## PSME4
Genes: PSMB7, PSMA7, PSMB6, PSMA2, PSMB1, PSMA1

## PSMB3
Genes: PSMB7, PSMA7, PSMB6, PSMA2, PSMB1, PSME4, PSMA1, FBXO7

## SRPK2
Genes: RPS4X, RPS9, RPLP2, GRWD1, YBX1, RPL23A, RPS3A

## UTP3
Genes: IMP3, MPHOSPH10, NGDN, RPF2, GTPBP4

## FIP1L1
Genes: CPSF2, CPSF1, CPSF4, CPSF3, SYMPK

## SUPT7L
Genes: TAF5L, TAF12, TADA1, SUPT20H, TAF9B, SUPT3H

## ENSG00000243678
Genes: FKBP2, TAGLN2, ENO1, TAGLN3, ENO3, ATP6V1C1, SOD1

## GNAI2
Genes: RIC8A, GNG4, GNB1, GNB4, GNAI3

## ANKRD44
Genes: PPP6C, NOTCH3, NOTCH1, NOTCH2, ANKRD28, PPP6R1, PPP6R3

## RBMX
Genes: RBM12B, TAF15, NCOA5, YLPM1, ZNF326, HNRNPR, APOBEC3B

## ZKSCAN3
Genes: ZSCAN30, SCAND3, ZNF174, ZSCAN32, SCAND1, ZNF24, PGBD1

## NCK2
Genes: DOK1, SEMA6A, ASAP1, TNK2, MINK1, WASL, CBL, ARHGEF6

## SMPD4
Genes: GLE1, NUP107, UBE2I, TMEM214, NUP210

## ZRSR2
Genes: PDCD7, ZMAT5, CCDC97, RNPC3, SNRNP48, SNRNP35

## EMC8
Genes: MMGT1, EMC1, EMC2, EMC3, EMC6

## EMC10
Genes: MMGT1, EMC1, EMC2, EMC3, EMC6, EMC8

## C1D
Genes: EXOSC8, EXOSC7, EXOSC10, EXOSC6, EXOSC5, EXOSC2, MPHOSPH6, EXOSC1

## GID4
Genes: MKLN1, RMND5A, ARMC8, MAEA, YPEL5, RANBP10

